# vasodilation

Organism: Canis lupus familiaris
Source: Gene Ontology annotations
Aspect: biological process
Evidence codes: IBA biological aspect of ancestor; IEA electronic annotation; ISA sequence alignment

An increase in the internal diameter of blood vessels, especially arterioles or capillaries, due to relaxation of smooth muscle cells that line the vessels, and usually resulting in a decrease in blood pressure.

Genes annotated directly (3):
- ADORA2B (adenosine A2b receptor): involved in, IBA; IEA
- AGTR2 (angiotensin II receptor type 2): involved in, IBA; IEA
- KCNMA1 (potassium calcium-activated channel subfamily M alpha 1): involved in, IBA; IEA; ISA PMID:8973172

Genes annotated directly: involved in, IEA (6):
- DRD1 (dopamine receptor D1)
- F2RL1 (F2R like trypsin receptor 1)
- NOS1 (nitric oxide synthase 1)
- INS (insulin)
- KNG1 (kininogen 1)
- FBN1 (fibrillin 1)

Further genes annotated to more specific terms (4):
- ADRB1 (adrenoceptor beta 1)
- RGS2 (regulator of G protein signaling 2)
- ADRB3 (adrenoceptor beta 3)
- ADRB2 (adrenoceptor beta 2)

Identifier: GO:0042311
Synonyms: positive regulation of blood vessel size; vasodilatation
Parent terms: is a blood vessel diameter maintenance
Child terms with annotated genes: norepinephrine-epinephrine-mediated vasodilation involved in regulation of systemic arterial blood pressure (3); relaxation of vascular associated smooth muscle (3)
